# GOBP_NEGATIVE_REGULATION_OF_ATPASE_COUPLED_CALCIUM_TRANSMEMBRANE_TRANSPORTER_ACTIVITY

Organism: Mus musculus
Source: MSigDB 2026.2.Mm, GO biological process

negative regulation of ATPase-coupled calcium transmembrane transporter activity

Members (7):
Arln, Erln, Mrln, Pln, Sln, Tlr9, Zfas1

Exact source: GO:1901895
